# NOL12

Organism: Homo sapiens
Source: miEAA, NPInter mature

microRNAs (16):
hsa-miR-103a-2-5p, hsa-miR-107, hsa-miR-1229-3p, hsa-miR-143-3p, hsa-miR-194-3p, hsa-miR-2052, hsa-miR-25-3p, hsa-miR-30e-3p, hsa-miR-324-3p, hsa-miR-4267, hsa-miR-4279, hsa-miR-452-3p, hsa-miR-520a-3p, hsa-miR-525-3p, hsa-miR-612, hsa-miR-658
